# specific granule

Organism: Homo sapiens
Source: Harmonizome dataset GO Cellular Component Annotations 2025
Set type: cellular component
Association: gene-cellular component associations from curated gene annotations
Measurement: association by literature curation

Granule with a membranous, tubular internal structure, found primarily in mature neutrophil cells. Most are released into the extracellular fluid. Specific granules contain lactoferrin, lysozyme, vitamin B12 binding protein and elastase. (Gene Ontology, GO_0042581)

Genes (160):
RAB37, ORM2, TSPAN14, HVCN1, STX3, STXBP3, ALDH3B1, CD47, STX4, PGLYRP1, CYFIP1, RAB44, PTPN6, CD33, VAMP1, LCN2, SLPI, LAMTOR3, CHIT1, DEGS1, TRPM2, TMBIM1, SCAMP1, ILF2, ANXA3,
CYBA, TARM1, PDXK, ARMC8, CHAMP1, AP1M1, STXBP2, ORMDL3, CFP, ACAA1, CLEC4D, PRKCSH, OSCAR, CXCL1, JUP, TOLLIP, TMC6, CHRNB4, MOSPD2, CLEC12A, DEFA4, CNN2, MMP28, ADGRG3, EGFL7,
SLC2A3, CHI3L1, SLC44A2, CTSZ, LYZ, ATP8B4, NFKB1, CLEC5A, TINAGL1, CD53, SNAP25, ORM1, CANT1, QSOX1, CMTM6, DNAJC5, SNAP23, C3AR1, FCAR, OLR1, GHDC, NIT2, DNASE1L1, KPNB1, RAB27A,
KCNAB2, PTPRJ, ELANE, TCN1, HMOX2, ERP44, TIMP2, B2M, DLC1, TMEM63A, ITGAL, MCEMP1, STOM, CLCN3, OLFM4, LAMTOR2, GGH, CKAP4, CDC50A, MLEC, DGAT1, MS4A3, CEACAM21, STK10, LAIR1,
FPR2, BPI, ADAM10, RETN, ATP6V1D, CD59, ANXA11, RAP1A, QPCT, PTX3, GSDMD, LRRC7, SLC27A2, CEACAM8, DOCK2, CD177, PGAP1, VCL, CRACR2A, UBR4, SLC2A5, LTF, PLAUR, CD93, TNFRSF1B,
CRISP3, LAMTOR1, PGRMC1, HPSE, FRK, ADAM8, GPR84, AIFM2, CTSD, VAMP8, ATP11A, SPTAN1, CYBB, ANO6, ITGAV, ITGAM, FOLR3, LILRA3, CEP290, P2RX1, PTPRB, AGPAT2, TOM1, SLCO4C1, CEACAM1,
CD36, MMP8, RAP2B, SLC15A4, ATP8A1, AOC1, ITGB2, LRG1, HGSNAT, PLAU

Link: http://amigo.geneontology.org/amigo/term/GO:0042581
